Brain expression cluster 31: Non-specific - Transcription
Homo sapiens, Human Protein Atlas

Genes (461):
ABHD10, ABHD13, ABO, ACAP2, ACBD6, ACTRT3, ADNP, AFF4, AGBL3, AHCTF1, AK6, AKAP10, ALG6, ALKBH1, ALKBH3, ALKBH8, ANAPC1, ANGPTL3, ANKRD28, AP1AR, AP1G1, AP3M1, AP4B1, AQR, ARID4A,
ARIH1, ARL14EP, ARL4D, ARL5B, ARSK, ASB7, ASTE1, ATAT1, ATE1, ATG16L1, ATL2, ATRX, BAG2, BAG5, BCLAF1, BLTP3B, BRAF, BRD8, BRWD1, C17orf58, C1D, C2orf69, C3orf38, C5orf24, CAND1,
CBLL1, CCNH, CCPG1, CCZ1, CDC27, CDC5L, CENPC, CEP57, CEP70, CFAP298-TCP10L, CHEK1, CIP2A, CIRSR, CKS2, CLK4, CLOCK, CNEP1R1, CNGB3, CNOT7, CNST, COA1, COG3, COG6, COIL, COMMD1,
COP1, COQ3, CPEB4, CPLANE1, CREBZF, CROT, CRYZL1, CSNK1G3, CSNK2A1, CSTF2, CSTF3, CTDSPL2, CUL3, CUL4B, CWC22, DCAF10, DCLRE1A, DDX3Y, DDX6, DHDH, DHX29, DIS3, DNAJA2, DNAJC16, DNAJC2,
DNTTIP2, DOP1A, DRAM1, DSN1, DTWD1, DTWD2, DYRK1A, EAPP, EBAG9, ECD, EDRF1, EED, EEF1AKMT1, EEF1AKMT2, EFCAB7, EIF2A, EIF2S1, EIF4A2, ELOF1, ENSG00000272617, ENSG00000273155, ENSG00000285708, ENSG00000288841, ENSG00000289282, EPC2,
ERCC4, ERLIN1, EXO5, EXOC8, EXOSC2, EXOSC3, FAM135A, FAM185A, FAM209B, FASTKD3, FBXO3, FBXO9, FLRT3, FOXJ3, FTO, GFM1, GLE1, GLMN, GNPNAT1, GPALPP1, GPR180, GSTA4, GTF2A1, GTF2H1, GTF2H5,
H1-10, H2AC21, H2AC8, H2AZ1, H2BC14, H2BC6, H2BC8, H4C4, H4C5, HACL1, HEATR3, HSF2, HSPA14, HSPH1, HTD2, IAH1, ICA1L, ICE1, IER5, IFT25, IMMP1L, INMT, INTS10, IQCB1, JPH1,
JUN, KAT7, KATNBL1, KBTBD4, KDM4A, KHDC4, KLF8, KLHL15, KLHL23, KLHL8, KRABD4, KRR1, L2HGDH, LEMD3, LEPROTL1, LIAS, LONP2, LRIF1, LRRC40, LSM3, LSM5, MAGOHB, MALSU1, MAP4K3, MAPK14,
MAPK6, MARCHF6, MATR3, MB21D2, MBD5, MBIP, MBTD1, MCCC1, MCM4, MCTP1, MED21, MED23, MED4, MESD, METAP1, MFN1, MIA3, MICU2, MIOS, MLLT10, MOB4, MPHOSPH6, MPHOSPH9, MROH8, MRPL30,
MRPL50, MRPS10, MSH2, MSTN, MTERF3, MTF2, MTNAP1, MYNN, MYO9A, NAA35, NMRK1, NOA1, NOLC1, NOP58, NR1D2, NR3C1, NT5C3A, NUDT9, NUP153, NUP35, NUP58, OBI1, OGA, ORC2, ORC3,
ORC5, OTUD1, PAIP1, PCGF1, PCID2, PDIK1L, PDS5A, PEX13, PEX3, PHAX, PHOSPHO2, PIAS1, PIGL, PIK3C2G, PIK3C3, PIK3CB, PIK3R4, PIKFYVE, PLAA, PLEKHA8, PMS1, PNPLA8, POLD3, POLR1B, POLR2B,
POLR3B, POLR3F, PPHLN1, PPIL4, PPM1K, PRPF4, PRPF8, PSIP1, PUM2, PUM3, PURB, PUS3, QRICH1, RAB28, RABGEF1, RAD1, RALGAPB, RAMAC, RANBP2, RARS1, RASA1, RBBP6, RBBP7, RBM12B, RBM26,
RBM27, RC3H2, RCHY1, RELCH, RFC4, RFC5, RGPD6, RGPD8, RIF1, RINT1, RLF, RMC1, RNF111, RPAP3, RPF1, RPP38, RPRD2, RRAGD, RTN4IP1, RWDD3, SARNP, SART3, SCAPER, SCML2, SCYL2,
SEC22A, SEC31A, SESN1, SETBP1, SETD4, SETDB2, SF3B3, SLC35A1, SLC38A6, SLF1, SLITRK4, SMARCAD1, SMC6, SMIM19, SMN1, SNRNP27, SNRPA1, SNRPD3, SNX13, SOS1, SPOP, SPTY2D1, SREK1, SRSF12, SRSF8,
ST7L, STRN3, STXBP5, SUMO1, SUMO2, SUPT4H1, SUPT7L, TADA1, TBCK, TDP1, TEFM, TERF1, TEX10, TFB2M, THAP1, THUMPD1, THYN1, TIMM21, TLCD4, TMEM68, TMEM70, TMOD1, TMPO, TMPRSS7, TMTC3,
TMX3, TOP2B, TOPORS, TRA2B, TRAPPC11, TRIT1, TRMT5, TRMT61B, TRPM7, TSLIG1, TSLIG3B, TTC33, TXLNG, U2SURP, UBE2B, UBN2, UBP1, UBR2, UBXN2B, UQCC6, USP10, USP37, USPL1, UTP18, VCPKMT,
VPS13A, VPS45, VPS50, WBP11, WDR36, WDR89, XPO7, XRN1, YAE1, YARS2, YTHDC2, YTHDF3, ZBED11, ZBED8L, ZBTB11, ZBTB43, ZBTB49, ZC3H14, ZFAND2A, ZFAND5, ZFP2, ZFP37, ZFP82, ZNF133, ZNF14,
ZNF148, ZNF17, ZNF180, ZNF227, ZNF280C, ZNF280D, ZNF285, ZNF287, ZNF292, ZNF304, ZNF317, ZNF350, ZNF416, ZNF420, ZNF432, ZNF441, ZNF483, ZNF510, ZNF512, ZNF559-ZNF177, ZNF569, ZNF573, ZNF585A, ZNF597, ZNF626,
ZNF638, ZNF639, ZNF658, ZNF674, ZNF721, ZNF770, ZNF776, ZNF780B, ZNF830, ZNF84, ZUP1
